Organism: Homo sapiens
Source: miEAA, GO Annotations indirect mature

microRNAs (14):
- hsa-miR-4658
- hsa-miR-5692a
- hsa-miR-5589-3p
- hsa-miR-8485
- hsa-miR-362-3p
- hsa-miR-192-3p
- hsa-miR-4789-3p
- hsa-miR-329-3p
- hsa-miR-3659
- hsa-miR-3941
- hsa-miR-6790-5p
- hsa-miR-603
- hsa-miR-574-5p
- hsa-miR-323b-3p

microRNA set: choline:sodium symporter activity (GO:0005307)
